# mitochondrial ribosome assembly

Organism: Caenorhabditis elegans
Source: Gene Ontology annotations
Aspect: biological process
Evidence codes: IBA biological aspect of ancestor

The aggregation, arrangement and bonding together of the mitochondrial ribosome and of its subunits.

Genes annotated directly (2):
- W09G3.7 (Williams-Beuren syndrome chromosomal region 16 protein;uncharacterized protein): involved in, IBA
- C50F4.12 (Transcription termination factor 3, mitochondrial): involved in, IBA

Further genes annotated to more specific terms (4):
- mals-1 (Mitochondrial Assembly of ribosomal Large Subunit)
- mtg-1 (CP-type G domain-containing protein;Mitochondrial GTPase 1)
- noa-1 (G domain-containing protein)
- nsun-2 (Doublecortin domain-containing protein;SAM-dependent MTase RsmB/NOP-type domain-containing protein;tRNA (cytosine(34)-C(5))-methyltransferase)

Identifier: GO:0061668
Parent terms: is a ribosome assembly
Child terms with annotated genes: mitochondrial small ribosomal subunit assembly (1); mitochondrial large ribosomal subunit assembly (3)
